# dendrite membrane

Organism: Xenopus tropicalis
Source: Gene Ontology annotations
Aspect: cellular component
Evidence codes: IBA biological aspect of ancestor; ISS sequence or structural similarity

The portion of the plasma membrane surrounding a dendrite.

Genes annotated directly (1):
- lamp5 (lysosomal associated membrane protein family member 5): located in, ISS

Genes annotated directly: is active in, IBA (13):
kcnc1 gabra2 kcnc4 gabra5 gabrg2 LOC100497714 gabra1 kcnc2 gabra3 gabrg3 gabra6 dagla kcnb1

Further genes annotated to more specific terms (8):
gper1, atp6ap2, trpv1, shisa9, shisa6, clcn2, shisa8, shisa7

Identifier: GO:0032590
Parent terms: is a neuron projection membrane; part of dendrite
Child terms with annotated genes: dendritic spine membrane (9)
